alpha-ketoglutarate transmembrane transporter activity
Sus scrofa, Gene Ontology annotations

Enables the transfer of alpha-ketoglutarate from one side of a membrane to the other. Alpha-ketoglutarate (or oxoglutarate) is a compound with important roles in carbohydrate and amino acid metabolism, especially in transamination reactions and as a component of the TCA cycle.

Identifier: GO:0015139
Synonyms: 2-oxoglutarate transporter activity
Parent terms: is a dicarboxylic acid transmembrane transporter activity
Aspect: molecular function
Evidence codes: IBA biological aspect of ancestor; IEA electronic annotation; ISS sequence or structural similarity

Genes annotated directly (5):
- SLC25A11 (solute carrier family 25 member 11): enables, IEA
- SLC22A6 (solute carrier family 22 member 6): enables, IEA; ISS
- SLC22A7 (solute carrier family 22 member 7): enables, ISS; IEA
- SLC25A21 (solute carrier family 25 member 21): enables, IEA
- SLC13A2 (solute carrier family 13 member 2): enables, IBA; IEA
